Kinase: TESK1 (testis associated actin remodelling kinase 1)
Species: Homo sapiens
Database: KEA3, BioGRID 2021 library
Content: binding partners from BioGRID

Interacting proteins (13):
SPRED2, SPRED1, YY1, SPRY1, ABCB4, SPRY3, BIRC3, SPRY2, YWHAB, PFKL, HSP90AA1, ARAF, SPRY4
